Organism: Homo sapiens
Source: Harmonizome dataset GeneRIF Biological Term Annotations
Set type: biological term
Association: gene-biological term associations from literature-supported statements describing functions of genes
Measurement: association by literature curation

Genes (14):
AGAP2, ANKS1B, ATXN1, CD38, COIL, H2AX, PIAS4, SMN1, SNRPB, TIMM50, UBL5, VRK1, XRCC5, XRCC6

Gene set: coilin
